Organism: Homo sapiens
Source: miEAA, NPInter mature

microRNAs (78):
- hsa-miR-100-3p
- hsa-miR-10a-3p
- hsa-miR-10b-3p
- hsa-miR-1207-3p
- hsa-miR-1245a
- hsa-miR-125b-5p
- hsa-miR-1270
- hsa-miR-1286
- hsa-miR-130a-3p
- hsa-miR-132-3p
- hsa-miR-143-3p
- hsa-miR-155-3p
- hsa-miR-15a-3p
- hsa-miR-16-2-3p
- hsa-miR-186-3p
- hsa-miR-195-3p
- hsa-miR-2052
- hsa-miR-2054
- hsa-miR-212-3p
- hsa-miR-216a-3p
- hsa-miR-218-1-3p
- hsa-miR-23a-3p
- hsa-miR-23b-3p
- hsa-miR-2909
- hsa-miR-299-3p
- hsa-miR-301a-3p
- hsa-miR-3119
- hsa-miR-3163
- hsa-miR-3164
- hsa-miR-32-3p
- hsa-miR-320a-3p
- hsa-miR-320b
- hsa-miR-320c
- hsa-miR-320d
- hsa-miR-320e
- hsa-miR-323b-3p
- hsa-miR-335-3p
- hsa-miR-338-3p
- hsa-miR-342-3p
- hsa-miR-34b-3p
- hsa-miR-34c-3p
- hsa-miR-374a-3p
- hsa-miR-374b-3p
- hsa-miR-377-3p
- hsa-miR-379-3p
- hsa-miR-380-3p
- hsa-miR-411-3p
- hsa-miR-4264
- hsa-miR-4275
- hsa-miR-4282
- hsa-miR-431-3p
- hsa-miR-4311
- hsa-miR-4317
- hsa-miR-433-3p
- hsa-miR-455-3p
- hsa-miR-486-3p
- hsa-miR-491-3p
- hsa-miR-493-3p
- hsa-miR-499a-3p
- hsa-miR-505-3p
- hsa-miR-513a-3p
- hsa-miR-515-3p
- hsa-miR-519e-3p
- hsa-miR-539-5p
- hsa-miR-548c-3p
- hsa-miR-577
- hsa-miR-583
- hsa-miR-585-3p
- hsa-miR-590-3p
- hsa-miR-597-5p
- hsa-miR-615-3p
- hsa-miR-620
- hsa-miR-640
- hsa-miR-665
- hsa-miR-7-1-3p
- hsa-miR-7-2-3p
- hsa-miR-708-3p
- hsa-miR-9-5p

microRNA set: PUM2
